GO term: endoplasmic reticulum calcium ion homeostasis
Species: Xenopus tropicalis
Database: Gene Ontology annotations
Description: Any process involved in the maintenance of an internal steady state of calcium ions within the endoplasmic reticulum of a cell or between the endoplasmic reticulum and its surroundings.
Identifier: GO:0032469
Synonyms: calcium ion homeostasis in endoplasmic reticulum; calcium ion homeostasis in ER; endoplasmic reticulum calcium ion concentration regulation; ER calcium ion concentration regulation; ER calcium ion homeostasis; regulation of calcium ion concentration in endoplasmic reticulum
Parent terms: is a intracellular calcium ion homeostasis
Child terms with annotated genes: negative regulation of endoplasmic reticulum calcium ion concentration (1)
Aspect: biological process
Evidence codes: IBA biological aspect of ancestor; IEA electronic annotation

Genes annotated directly (3):
- ccdc47 (coiled-coil domain containing 47): acts upstream of or within, IEA
- kcnk16 (potassium channel, two pore domain subfamily K, member 16): acts upstream of or within, IEA
- tmco1 (transmembrane and coiled-coil domains 1): acts upstream of or within, IEA | involved in, IBA

Genes annotated directly: involved in, IBA (4):
herpud1, selenok, LOC100487926, clcc1

Further genes annotated to more specific terms (1):
- thada (THADA, armadillo repeat containing)
